Organism: Homo sapiens
Source: ChEA3, Enrichr query co-occurrence library
Content: the 300 genes that most often appear with the factor in gene lists submitted for enrichment analysis

Co-occurring genes (297):
HOXC10, AURKB, FOS, GATA3, PITX1, HOXC11, ID3, MSX2, LHX2, DLX2, EGR1, DLX3, PTP4A3, COL1A1, CXCL10, BHLHE40, EGR3, HOXC9, TINAGL1, LEF1, SOX9, ATF3, KLF4, TFAP2C, NCOA3,
ADM, MLF2, HOXC6, PXDN, PITX2, CDKN1A, OSER1, CCN2, FOXC1, TFAP2A, HOXD11, BAMBI, FOXA1, ID1, SLC6A2, DUSP12, HOXA5, HOXC4, PPARG, ONECUT2, IGFBP3, ID4, HOXC8, EN1, HOXC12,
ALDH1A3, GATA2, SGK1, CSTB, MAFB, TXNIP, TBX3, EDN1, CCN1, NR2F2, HOOK1, EGR2, THBS1, MSX1, HOXA10, DLX1, MMP9, MNX1, HOOK2, GPRC5A, CPA4, CXXC1, CEBPA, GDF15, GBX2,
FOXD1, WT1, ZIC2, HOXB13, SERPINB8, COL5A1, ID2, HMGA2, FOXC2, IRX2, NPRL3, MECOM, TWIST1, GJB2, ADAMTS1, DLEC1, HOXB9, SOX11, HOXA7, SIM2, PAX9, SOX2, COL12A1, BCL6, CDKN2A,
ANGPTL4, CHD6, HOXD13, GATA4, ASIC2, IRX3, SERPINE1, WNT7B, HOXD9, EPAS1, LOXL2, CHEK2, MYC, EDN2, GATD3, RIPK4, MME, CCND1, LMX1B, HOXD10, ISL1, PPP2R2C, DUSP6, CYP1B1, EFNA1,
FOXQ1, BTG2, KRT19, KRT17, GATA6, NPTX2, SMAD6, CDH15, IGFBP5, CAMK2N1, DPYSL2, TIMP3, JUN, EFEMP1, DKK1, IRX5, DLX5, HOXB7, CELSR1, KRT7, PTGS2, ADRB2, TGFBI, PLPPR3, COL11A1,
CACNA1A, FBN2, EEF1A2, ELF3, INHBB, TBX15, FGFR3, EGFR, KIF26B, LIMCH1, IRS2, HOXA9, CXCL12, COMP, MMP3, SOCS2, DLX4, LGALS12, LRRC15, NEURL1, SFRP1, MRTFA, IL6, SOAT2, OSR2,
POLR2D, KRT80, NPPC, FOSB, FGFR1, ZIC1, DDIT4, ETV4, INHBA, NFE2L3, FGFR2, TBX2, CEMIP, PMEPA1, CADPS2, MMP13, NUAK1, PRDM1, KLF5, RUNX1, NFIB, HOXA13, EFNB2, MEIS1, IGFBP6,
FANCA, CXCR4, ZBTB16, HOXB6, SMIM29, ACKR3, FOXG1, EPHA4, NPNT, MOCOS, CYP26B1, FOSL1, DDR2, CRABP2, BARX1, FN1, EN2, AKAP12, DMRT2, CDX2, SLPI, SDC4, RET, DUSP4, LRIG1,
CNTN1, COL5A2, HOXD8, OTX1, SLC16A3, EMX2, PDGFB, CCND2, KRT18, PCDHB16, IRX4, HOTAIR, SHOX2, PDK4, HOXA1, WNT5A, STC2, HOXB8, SULF1, PXMP2, DSP, NR5A1, BMP2, PAX6, VSIG2,
FZD9, POPDC1, APOD, EFHD1, BMP7, FST, BCL3, ATOH8, UNC5B, H1-2, POU4F1, FOXF1, SLC7A11, HEY1, LPAR1, SIX2, FADS1, NR2F1, IRS1, HMOX1, KREMEN2, MEIS2, COL2A1, CDH2, NR4A2,
OLR1, PHLDA2, CLDN1, RUNX3, HOXA4, BCL11A, FOXF2, KRT8, ETV5, DUSP5, HOXA11, FZR1, CITED2, BMP4, NELL2, LOX, LAMB3, GAD1, CASZ1, PHLDA1, HOXB5, SYT13

Transcription factor: HOXC13 (homeobox C13)
